G alpha (12 13) signalling events
Rattus norvegicus, Reactome, Enrichment Map gene sets

Identifier: 10184329
Note: members projected from human orthologs

Genes (59):
Abr, Rasgrf2, Arhgef6, Plekhg5, Ngef, Fgd1, Arhgef9, Tbxa2r, Arhgef19, Arhgef10l, Arhgef17, Arhgef5, Fgd3, Rhoa, Rock1, Arhgef25, Vav1, Arhgef11, Tiam2, Trio, Itsn1, Arhgef7, Arhgef38, Arhgef16, Arhgef2,
Plxnb1, Arhgef39, Mcf2l, Fgd2, Net1, Arhgef10, Sos2, Sos1, Arhgef26, Arhgef37, Kalrn, Btk, Akap13, Prex1, Arhgef33, Arhgef3, Fgd4, Gna13, Arhgef1, Rhob, Tiam1, Vav2, Obscn, Gna12, Adra1d,
Rock2, Arhgef15, Adra1b, Vav3, Plekhg2, Ect2, Arhgef12, Adra1a, Mcf2
